GO term: neuroendocrine cell differentiation
Species: Xenopus tropicalis
Database: Gene Ontology annotations
Description: The process in which a relatively unspecialized cell acquires specialized structural and/or functional features of a neuroendocrine cell. A neuroendocrine cell is a cell that receives input form a neuron which controls the secretion of an endocrine substance.
Identifier: GO:0061101
Parent terms: is a neuron differentiation; is a neuroepithelial cell differentiation
Aspect: biological process
Evidence codes: ISS sequence or structural similarity

Genes annotated directly (1):
- wnt11 (Wnt family member 11): acts upstream of or within, ISS
